Phenotype: protein/peptide modification: decreased (sodium chloride)
Species: Saccharomyces cerevisiae S288C
Database: Saccharomyces Genome Database phenotype annotations
Parent terms: is a protein/peptide modification: decreased

Genes whose perturbation gives this phenotype (2):
- CRD1 (cardiolipin synthase): null, classical genetics, phosphorylation of Hog1p in response to osmotic stress from NaCl treatment is reduced relative to wt PMID:28062576
- RPH1 (Rph1p): unspecified, classical genetics, small but significant decrease in H3K36 methylation during chronic salt stress PMID:40930238
